Organism: Bos taurus
Source: Gene Ontology annotations
Aspect: molecular function
Evidence codes: IBA biological aspect of ancestor

Genes annotated directly (1):
- CMPK2 (cytidine/uridine monophosphate kinase 2): enables, IBA

Further genes annotated to more specific terms (5):
- AK1 (adenylate kinase 1)
- AK4 (adenylate kinase 4)
- AK7 (adenylate kinase 7)
- CMPK1 (cytidine/uridine monophosphate kinase 1)
- DTYMK (deoxythymidylate kinase)

GO term: deoxynucleoside phosphate kinase activity, ATP as phosphate donor
Catalysis of the reaction: a 2'-deoxyribonucleoside 5'-phosphate + ATP = a 2'-deoxyribonucleoside 5'-diphosphate + ADP.
Identifier: GO:0047507
Parent terms: is a phosphotransferase activity, phosphate group as acceptor; is a nucleobase-containing compound kinase activity
Child terms with annotated genes: dTMP kinase activity (1); dCMP kinase activity (3); dAMP kinase activity (2)
